response to interleukin-1 (GO:0070555)
Mus musculus, miEAA, GO Annotations indirect mature

microRNAs (87):
- mmu-miR-9-5p
- mmu-miR-705
- mmu-miR-466m-3p
- mmu-miR-703
- mmu-miR-466o-3p
- mmu-miR-466i-3p
- mmu-miR-466e-3p
- mmu-miR-200b-3p
- mmu-miR-324-3p
- mmu-miR-717
- mmu-miR-122-5p
- mmu-miR-15a-5p
- mmu-miR-3097-3p
- mmu-miR-7a-2-3p
- mmu-miR-181a-5p
- mmu-miR-124-3p
- mmu-miR-3074-1-3p
- mmu-miR-17-5p
- mmu-miR-466d-3p
- mmu-miR-129-5p
- mmu-miR-135b-5p
- mmu-miR-329-3p
- mmu-miR-155-5p
- mmu-miR-144-3p
- mmu-miR-7a-1-3p
- mmu-miR-741-3p
- mmu-miR-16-5p
- mmu-miR-339-5p
- mmu-miR-466g
- mmu-miR-3473d
- mmu-miR-489-3p
- mmu-miR-466n-3p
- mmu-miR-29c-3p
- mmu-miR-1a-3p
- mmu-miR-466d-5p
- mmu-miR-29a-3p
- mmu-miR-291b-3p
- mmu-miR-10a-5p
- mmu-miR-20a-5p
- mmu-miR-544-5p
- mmu-miR-466i-5p
- mmu-miR-466a-3p
- mmu-miR-146a-3p
- mmu-miR-466f-3p
- mmu-miR-466k
- mmu-miR-362-5p
- mmu-miR-21a-3p
- mmu-miR-31-5p
- mmu-miR-466p-3p
- mmu-miR-140-5p
- mmu-miR-509-5p
- mmu-miR-881-3p
- mmu-miR-467g
- mmu-miR-297b-3p
- mmu-miR-669f-3p
- mmu-miR-466c-3p
- mmu-miR-466l-5p
- mmu-miR-377-3p
- mmu-miR-26a-5p
- mmu-miR-205-5p
- mmu-miR-669m-3p
- mmu-miR-376c-3p
- mmu-miR-142a-3p
- mmu-miR-450b-5p
- mmu-miR-135a-5p
- mmu-miR-7b-5p
- mmu-miR-3082-5p
- mmu-miR-3086-3p
- mmu-miR-133a-3p
- mmu-miR-301b-3p
- mmu-miR-467f
- mmu-miR-10b-5p
- mmu-miR-149-5p
- mmu-miR-203-3p
- mmu-miR-22-3p
- mmu-miR-541-5p
- mmu-miR-126a-5p
- mmu-miR-674-5p
- mmu-miR-106a-5p
- mmu-miR-362-3p
- mmu-miR-125a-5p
- mmu-miR-206-3p
- mmu-miR-466b-3p
- mmu-miR-29b-3p
- mmu-miR-706
- mmu-miR-146a-5p
- mmu-miR-150-5p
